# PERGOLIDE MESYLATE

Organism: Homo sapiens
Source: DSigDB
Evidence: PubChem bioassay activity

Targets (9):
- ABCB1 (ATP binding cassette subfamily B member 1)
- DRD1 (dopamine receptor D1)
- DRD2 (dopamine receptor D2)
- DRD3 (dopamine receptor D3): Potency 0.02 uM
- EIF4H (eukaryotic translation initiation factor 4H)
- ERG (ETS transcription factor ERG): Potency 14.1254 uM
- HTR5A (5-hydroxytryptamine receptor 5A)
- KCNH2 (potassium voltage-gated channel subfamily H member 2): Potency 1.9953 uM
- PABPC1 (poly(A) binding protein cytoplasmic 1)
